# neuron-neuron synaptic transmission (GO:0007270)

Organism: Homo sapiens
Source: miEAA, GO Annotations indirect mature

microRNAs (182):
hsa-let-7c-5p, hsa-miR-103a-3p, hsa-miR-105-5p, hsa-miR-106a-3p, hsa-miR-106a-5p, hsa-miR-106b-3p, hsa-miR-106b-5p, hsa-miR-107, hsa-miR-10a-5p, hsa-miR-10b-5p, hsa-miR-124-3p, hsa-miR-1250-3p, hsa-miR-126-5p, hsa-miR-128-3p, hsa-miR-1287-5p, hsa-miR-130a-3p, hsa-miR-130a-5p, hsa-miR-130b-3p, hsa-miR-141-3p, hsa-miR-142-5p, hsa-miR-144-3p, hsa-miR-152-3p, hsa-miR-153-3p, hsa-miR-155-3p, hsa-miR-155-5p,
hsa-miR-16-5p, hsa-miR-17-3p, hsa-miR-17-5p, hsa-miR-181a-5p, hsa-miR-181b-5p, hsa-miR-181c-5p, hsa-miR-182-5p, hsa-miR-1827, hsa-miR-18a-5p, hsa-miR-190b-5p, hsa-miR-1910-3p, hsa-miR-193a-3p, hsa-miR-193b-3p, hsa-miR-197-3p, hsa-miR-19a-3p, hsa-miR-19b-3p, hsa-miR-200a-3p, hsa-miR-200a-5p, hsa-miR-200c-3p, hsa-miR-200c-5p, hsa-miR-205-5p, hsa-miR-20a-3p, hsa-miR-20a-5p, hsa-miR-20b-5p, hsa-miR-21-3p,
hsa-miR-21-5p, hsa-miR-214-3p, hsa-miR-216a-5p, hsa-miR-216b-3p, hsa-miR-217-5p, hsa-miR-22-3p, hsa-miR-221-3p, hsa-miR-222-3p, hsa-miR-23a-3p, hsa-miR-23b-3p, hsa-miR-25-3p, hsa-miR-26a-1-3p, hsa-miR-26a-2-3p, hsa-miR-26a-5p, hsa-miR-26b-5p, hsa-miR-27b-3p, hsa-miR-29a-3p, hsa-miR-29a-5p, hsa-miR-29b-3p, hsa-miR-29c-3p, hsa-miR-301a-3p, hsa-miR-301a-5p, hsa-miR-301b-3p, hsa-miR-302a-3p, hsa-miR-3144-3p,
hsa-miR-3187-3p, hsa-miR-32-5p, hsa-miR-3201, hsa-miR-320a-3p, hsa-miR-34a-3p, hsa-miR-3652, hsa-miR-3658, hsa-miR-3663-5p, hsa-miR-3671, hsa-miR-370-5p, hsa-miR-371a-5p, hsa-miR-371b-5p, hsa-miR-372-5p, hsa-miR-373-5p, hsa-miR-376a-5p, hsa-miR-377-3p, hsa-miR-382-5p, hsa-miR-425-5p, hsa-miR-4256, hsa-miR-4272, hsa-miR-429, hsa-miR-4303, hsa-miR-431-5p, hsa-miR-4328, hsa-miR-4430,
hsa-miR-4435, hsa-miR-4455, hsa-miR-4505, hsa-miR-4635, hsa-miR-4649-3p, hsa-miR-4653-3p, hsa-miR-4701-5p, hsa-miR-4716-5p, hsa-miR-4750-3p, hsa-miR-4755-3p, hsa-miR-4762-3p, hsa-miR-4764-5p, hsa-miR-4781-3p, hsa-miR-4791, hsa-miR-4795-3p, hsa-miR-486-5p, hsa-miR-492, hsa-miR-494-3p, hsa-miR-494-5p, hsa-miR-511-5p, hsa-miR-518c-3p, hsa-miR-519a-3p, hsa-miR-519c-3p, hsa-miR-519d-3p, hsa-miR-520d-5p,
hsa-miR-524-5p, hsa-miR-526b-5p, hsa-miR-543, hsa-miR-544a, hsa-miR-548ac, hsa-miR-548ae-3p, hsa-miR-548ah-3p, hsa-miR-548aj-3p, hsa-miR-548am-3p, hsa-miR-548aq-3p, hsa-miR-548as-3p, hsa-miR-548av-3p, hsa-miR-548bb-3p, hsa-miR-548d-3p, hsa-miR-548h-3p, hsa-miR-548j-3p, hsa-miR-548l, hsa-miR-548n, hsa-miR-548s, hsa-miR-548x-3p, hsa-miR-548z, hsa-miR-567, hsa-miR-574-5p, hsa-miR-578, hsa-miR-5787,
hsa-miR-588, hsa-miR-603, hsa-miR-607, hsa-miR-6074, hsa-miR-6131, hsa-miR-616-5p, hsa-miR-627-3p, hsa-miR-638, hsa-miR-6511a-5p, hsa-miR-6512-5p, hsa-miR-652-5p, hsa-miR-6738-3p, hsa-miR-6755-3p, hsa-miR-6790-3p, hsa-miR-6821-3p, hsa-miR-6826-5p, hsa-miR-6842-3p, hsa-miR-6843-3p, hsa-miR-6848-3p, hsa-miR-6867-5p, hsa-miR-7162-3p, hsa-miR-718, hsa-miR-744-3p, hsa-miR-7853-5p, hsa-miR-7856-5p,
hsa-miR-8485, hsa-miR-889-5p, hsa-miR-9-5p, hsa-miR-92a-1-5p, hsa-miR-92a-3p, hsa-miR-92b-3p, hsa-miR-93-5p
